# peroxisome biogenesis disorder 3B

Organism: Saccharomyces cerevisiae S288C
Source: Alliance of Genome Resources disease annotations
Evidence codes: IEA electronic annotation

A peroxisome biogenesis disorder that has material basis in homozygous or compound heterozygous mutation in the PEX12 gene on chromosome 17.

Associated genes (1):
- PEX12 (ubiquitin-protein ligase peroxin 12): implicated via orthology, IEA based on PEX12 (Hsa)

Identifier: DOID:0081241
Synonyms: PDB3B; Peroxisomal Biogenesis Disorder 3B; PEROXISOME BIOGENESIS DISORDER TYPE 3B
Parent terms: is a autosomal recessive disease; is a peroxisomal biogenesis disorder
